Organism: Homo sapiens
Source: Probes & Drugs

Targets (7):
- CHRM3 (cholinergic receptor muscarinic 3): antagonist; biochemical pActivity 8.05; cellular pActivity 8.99; drug target
- CHRM1 (cholinergic receptor muscarinic 1): antagonist; biochemical pActivity 7.55; cellular pActivity 8.52
- KCNH2 (potassium voltage-gated channel subfamily H member 2): biochemical pActivity 6.2
- CHRM4 (cholinergic receptor muscarinic 4): cellular pActivity 8.84
- CHRM2 (cholinergic receptor muscarinic 2): biochemical pActivity 7.58; cellular pActivity 8.57
- CHRM5 (cholinergic receptor muscarinic 5): antagonist; cellular pActivity 8.22
- HRH1 (histamine receptor H1): biochemical pActivity 4.96

Compound: trospium
